Disease: familial meningioma
Species: Rattus norvegicus
Database: Rat Genome Database disease ontology annotations
Identifier: DOID:4586
Parent terms: is a meningioma; is a Hereditary Neoplastic Syndromes
Child terms with annotated genes: Somatic Meningioma (2)
Evidence codes: ISO sequence orthology

Genes annotated directly (16):
- Cdkn2a (cyclin-dependent kinase inhibitor 2A): ISO from ClinVar PMID:10874641
- Rab44 (RAB44, member RAS oncogene family): ISO from ClinVar PMID:25741868
- Pten (phosphatase and tensin homolog): ISO from CTD; ISO from OMIM; ISO from ClinVar PMID:10234502
- Lztr1 (leucine zipper like post translational regulator 1): ISO from ClinVar PMID:25741868
- Pdgfb (platelet derived growth factor subunit B): ISO from CTD; ISO from OMIM; ISO from ClinVar PMID:25741868
- Rara (retinoic acid receptor, alpha): ISO from ClinVar PMID:25741868
- Extl3 (exostosin-like glycosyltransferase 3): ISO from ClinVar PMID:25741868
- Csmd3 (CUB and Sushi multiple domains 3): ISO from ClinVar PMID:25741868
- Fat3 (FAT atypical cadherin 3): ISO from ClinVar PMID:25741868
- Smarce1 (SWI/SNF related BAF chromatin remodeling complex subunit E1): ISO from OMIM; ISO from ClinVar PMID:16199547; ISO from CTD PMID:23377182
- Fndc3b (fibronectin type III domain containing 3B): ISO from ClinVar PMID:25741868
- Nf2 (NF2, moesin-ezrin-radixin like (MERLIN) tumor suppressor): ISO from CTD; ISO from OMIM; ISO from ClinVar PMID:11756419
- Tnrc6a (trinucleotide repeat containing adaptor 6A): ISO from ClinVar PMID:25741868
- Recql4 (RecQ like helicase 4): ISO from ClinVar PMID:25741868
- Mn1 (MN1 proto-oncogene, transcriptional regulator): ISO from CTD; ISO from OMIM; ISO from ClinVar PMID:25741868
- Sufu (SUFU negative regulator of hedgehog signaling): ISO from CTD; ISO from OMIM; ISO from ClinVar PMID:22958902
